Organism: Mus musculus (genes given as human orthologs)
Source: Harmonizome dataset Allen Brain Atlas Adult Mouse Brain Tissue Gene Expression Profiles
Set type: tissue
Association: gene-tissue associations by differential expression of gene across tissues
Measurement: gene expression by in situ hybridization

High expression (455):
PON3 FLJ22184 CYFIP2 ZBTB18 TRIM23 RTN3 RAD52 ARFGEF1 TRPV2 SEL1L ADGRL1 LY6G5C WDR4 TFEC UBQLN4 SLC5A8 TNPO2 RNF126 RAPGEF6 TEN1 MELK KAT2A CCL1 EPHB6 SELE
PRKAR1B DNAJC13 FYRD1 DMXL2 C1orf50 CYP27B1 ECD DPM1 TP53INP2 KIAA1191 CASK NANOS1 PPME1 TRAF4 CNGA1 TRIM6 SMIM7 MTERF1 ZFAND1 KLRD1 UBE2E1 SRA1 FHOD3 PIK3R5 SLITRK1
ATP23 CHN1 ZNF646 GFRA2 VCPIP1 CDH10 NLRC3 CGGBP1 EGR4 UQCC4 CXXC5 WNT11 DHRS4 EVC2 AKAP6 ROCK2 SGTB GDF5 CPPED1 CENPB CTBS LY6E TMEM107 IL5RA LRP1
SPATA31F1 PSTPIP2 HACE1 HACD2 ZNF770 MGST2 IFNB1 PRICKLE1 UBE2U ZNF416 CFAP90 PAK5 CLDN14 PTF1A ZNF668 TDRD5 PRSS27 PPFIA3 AKAP7 ACMSD FOXRED2 DUSP3 PPP1R35 TMEM63C PSMC3
LIN7B BNIP3 GNB4 RECQL4 HS3ST2 NEIL2 SLC22A1 BCL2L11 FANCD2 ULBP1 ZDHHC24 SREBF2 ARPP19 PLCL2 INTS15 CDIPT GAPDH C15orf40 CDYL2 TTC9B DNAI1 PPP3R1 DEUP1 SLC2A6 CYB5A
ZNF648 ARPC3 ATP6V0D1 SUPT4H1 ACAP3 KRT80 TRIM17 SLC4A11 S100A5 DUT ADCY2 FERD3L PHF24 MRPL48 MYL4 SUSD5 ETV4 PTPRU ZNF471 PPP1R21 TP63 COLGALT2 CATSPERZ RTN4RL2 FREY1
SCUBE1 PCNX2 HTR2A SLC29A2 SLC1A5 PATE2 OR10V1 MEIOB WNT10A CALCRL NUDT19 CHSY3 ADRA1A AOAH ADRB1 GNGT2 NPHP1 GDNF CYP17A1 OXSM PSMB10 IL5 LARP7 WARS2 PSMD8
LRRN4 GOLGA4 TBC1D23 SCYL3 SLC35F2 SPATA32 MDH1B DOCK3 CCL21 CWC25 DCAF17 RPL7L1 GPR155 H1-3 ATP2B2 STMN1 TMEM14A TANGO2 SHISA4 FMO2 HTR5A PURB KRTAP15-1 ACVR1B IL1RN
SLC17A5 AGBL4 APBA2 PPP3CB AFAP1L1 TPD52 CDC42SE1 NOXA1 VMP1 LPCAT4 EMC7 MTERF2 MAPK11 HIVEP1 PCLO MTDH EHBP1 AFG1L EFTUD2 ASAP2 PKP4 TCP1 SPPL2C INF2 TBR1
ARL16 FHIP2B KRT1 DGKI RAB33A CCDC124 DUSP23 TMED9 TMEM196 YRDC NUDT3 PIRT ATP6V0C SYNGR4 ABCF1 GABRA3 AHRR ARHGAP1 TSPAN5 SLC33A2 VPS26A VGF ACKR3 EVI5 FRRS1L
BLOC1S3 TNNC1 PIK3R1 DPH2 BRMS1 HNF4G UXS1 R3HCC1L KCTD11 FBXL2 CD300LB KCNH7 KRT77 VPS8 PTGES3L KRT79 HAGH ASB12 RAPGEF1 SLC2A9 SCN2A STRBP GIPC1 SH2D4A KIAA1217
SLC39A10 SPACA9 MLF2 TAS2R10 TRIM60 TADA3 ACTL9 RINT1 ATP6V1D KCNH3 HS2ST1 ZNF335 ASAP1 COL12A1 IL4I1 MED20 ELP5 DTX3L FOXG1 FGFR1OP2 DOLPP1 ZNF597 SEPTIN7 CYBA MOB3C
ME3 MYO5A PRSS12 SLC24A2 GPR34 AP1S1 SNX13 MKNK2 PRRX1 AP3M2 GRM3 CWC27 GPATCH1 MS4A3 IL1B NLGN1 PIP4K2C CACNB1 KIAA1549L TLK1 ARRDC5 CXCR3 IDO2 SP2 PRDM1
ARHGAP25 NGEF SPIRE1 RGS11 SMAP1 MANEA SUMO2 PRADC1 TFEB PHF21B PGK1 FHIP1B SCFD2 DIRAS2 IER5 DNMBP HIVEP3 GOLM2 BRSK2 TLE4 NMT1 AP3S1 GANC TICAM2 YIPF7
CAP2 FAIM B3GALT2 BRK1 SATB2 CADM4 ROCK1 KDELR1 MYBPHL RBM44 LDLRAD4 ZNF146 RNF8 LLPH MYLK4 ST6GALNAC6 CCT6B STIM2 PLEKHG5 DSC1 DKK3 ATP13A1 KIF2A CREG2 C11orf58
CYRIB FAM228A R3HDM2 RASSF10 BMERB1 ZFYVE21 HELT FARP1 MARCHF6 PDLIM1 TOGARAM1 FBLN2 ISLR2 PIBF1 MYO18A NPLOC4 CLRN1 CCNYL1 ZFTRAF1 KCNV1 TECRL DUSP14 IL17D CPNE4 DKKL1
NMT2 C19orf67 CCDC59 SCAMP5 KLF10 TBL1X POFUT4 LRATD2 SEC11A CCDC175 RBM18 EIF3C GPR3 STX11 KNTC1 SSBP3 KCNT2 TM4SF5 BTBD10 TBC1D24 UBE2E2 SNUPN KLF13 LTO1 PRKCB
BICDL2 MADD SH3GLB2 MBOAT2 ST6GAL2 MRPL38 KLHDC1 CARD11 ZDHHC2 ARV1 OXR1 RAP1GDS1 ARF3 SLC13A5 TMEM50A RMND5B PPP1R12A USP42 GPD1 GIT1 TSSK1B BMP3 TMEM132A PPP4R2 LRFN2
RXFP1 C1orf162 PKN1 ZBTB43 SSTR4

Low expression (485):
HPN, JPT2, STAT4, MAVS, CASTOR1, OR10C1, PDE6C, MGP, RBPMS2, PRSS42P, QPRT, OTOP3, RPRD2, CYSLTR1, RGSL1, PRDM5, HTR2B, NELL1, NR2E3, PRPF38B, DTNA, TSPAN6, MYADML2, STX18, AMER3,
CYP2C8, LDLR, RANBP10, CPA1, PEPD, IDH2, EPAS1, PIM3, ZNF627, CGNL1, C5, ASPM, PPP1R13B, TMEM117, PRSS58, PLCB3, TRPM3, MMP8, DNAJB13, FSHB, RPUSD4, CDH23, ZNF423, ERMAP, NAGA,
KCNA7, BIK, HDAC1, FXYD1, F3, CDC7, PIGP, UBN2, ARFIP1, EXD1, WNT6, GPR108, CREBZF, RCL1, AUH, CEP70, SLC43A1, ORC3, EVPL, SCARB1, TTLL6, SLC34A3, PADI6, KLRB1, ADAMTS13,
LIMK1, PRLR, DDX55, IVD, TAS1R1, WFDC8, LYRM9, NDUFS8, PAFAH1B3, VEGFD, IGSF10, BEX3, NRXN1, ZNF790, CAV1, TAAR2, TNS2, SNCG, ELL3, RIPPLY2, SUV39H2, PRORP, NCR1, GJA1, NDUFV3,
MITD1, PTCRA, FOXO4, VASH2, ANKUB1, EPPIN, EFHD1, MAP4K4, PPP1R10, DCXR, KCNJ16, ZNHIT6, BLMH, LGALS9B, YARS1, PLTP, EFEMP2, KRT27, RING1, AS3MT, ENKD1, GJD3, WNT16, PLA2G7, GSAP,
TLR5, PRPF40B, TFCP2, PLEKHF2, CD83, OSR1, CFAP45, RSU1, TAS2R1, IRAG1, LY75, NAT8, MORC1, FAM216B, PLCD1, SLC25A10, A2M, POU5F1, C14orf39, SVOPL, LAX1, TRAPPC3L, CLU, STOM, PDE6B,
ZFHX3, MROH7, FAM174A, LGALS2, RELA, C10orf71, NEK2, FBXL18, CLK1, OTOS, TYSND1, SSPOP, CCDC146, PSTPIP1, HNF4A, GNA13, ZSWIM1, RXRB, SUSD3, CNTFR, SHH, PLEKHG2, PRELP, TESPA1, G6PC3,
CBR1, GABRQ, DMC1, CCDC54, LAMTOR2, SPATA21, SLC6A9, PHF20, ZNF780A, GHR, TMED4, NOP53, TIE1, TBC1D12, EFCAB9, NKAIN2, P2RY13, ZBTB42, NEK5, SPINK8, GEMIN5, KLHDC8A, ENPP5, GLUL, TXLNG,
FBLN1, TEX12, ASB6, OSR2, P4HB, IZUMO3, APPL2, B3GNT4, TAS2R60, SPRYD7, SMCO1, OLFML1, TAF13, SRCAP, LY6G5B, GBP6, RHOD, SUOX, SP7, CCDC34, ZHX2, IFT43, UPK3B, DTX1, CGRRF1,
SPARC, SNRNP35, LHX9, SPINT2, COL1A2, PEG10, CASQ1, SCNN1G, MANBA, KPTN, PKD1L2, LIMD1, GABRA2, TMEM38B, CFAP74, SLC9A4, SLC29A1, RASSF6, MACROD1, WNT2B, IL17F, CYP26B1, LTC4S, CAPZA1, SLC29A4,
PTGIS, TXNIP, LMTK3, COMMD8, FGD6, SLC27A3, DDX39A, MSX1, GJB6, SMPDL3B, IGFBPL1, TLR8, MRPS22, IL9R, USP49, MYH14, NLRP12, GPC3, SLC7A13, APOBEC3B, BPIFC, ATG4B, CAMK2D, CARMIL3, C2,
POLR3GL, LMX1B, RBM39, TSPAN8, ZNF263, BPIFB2, IER3IP1, BTD, STAT5A, MLC1, DRC10, DYNC2H1, TATDN2, PROM2, AMPD2, RNF224, HSPE1, FBXL13, VAT1L, P2RY14, ADRM1, DNM3, CNN3, CEP120, TMLHE,
MAEL, IRAK1, WASHC4, POU2AF1, THEM4, CDHR2, EMC9, IL1R2, SMO, CA9, FAM193A, TRAF5, WFDC5, SLC25A34, ANXA1, SNX22, PBXIP1, ZBTB4, IKBKB, SPAST, ZG16, RERE, TAOK2, HMGCS2, CCDC158,
SENP1, MDK, AAAS, TMEM266, VPREB3, UCP3, TMCC2, C1orf52, ATP1A2, ALX1, GFI1B, LMNTD2, KL, PLCZ1, HEMGN, STK32A, SFT2D2, ARHGAP30, VRK2, DDX31, EPHX3, RASSF2, EML3, COLEC11, CFAP97,
GNPAT, GRPEL2, VWA1, RBM38, PHGDH, CACTIN, C4orf50, ZNF879, CDS2, MFSD6L, SPO11, SNRPD2, PTGDS, OLIG2, IFT46, NOC3L, QKI, GPR37L1, OR5A1, EGFL8, DNAH6, HSPA14, AGMAT, UBE2C, TM2D3,
TIMP2, NR1H3, ANXA2, APOE, BCAR1, CRLF2, SPEF1, GALNT1, ZNF521, ZC2HC1B, TLR1, TAS2R4, TNFRSF13C, FN1, DNAJC21, EMILIN3, ATP1A4, FAM3B, TSC22D4, CACHD1, NUAK2, CRISPLD2, CFAP157, SLC19A1, CD81,
MAP3K21, CPED1, TMBIM4, TAAR5, COL4A5, PAM16, DKK1, COL9A3, PTPRCAP, BLOC1S5, PLA2G4A, AP5S1, RCAN3, HEMK1, LYRM1, P3H4, IL27RA, MCUR1, VIM, ATP13A4, ACTRT3, ABAT, CIB3, GLO1, RCHY1,
LRRC45, ARL4C, EDEM1, CBFB, CEL, ABHD14B, VAV1, ATF3, IMPG1, MAPK3, AQP4, HOXC9, MPP4, CHRNA10, CWF19L2, CHDH, FLNA, CYP26A1, MRGPRX3, LGI4, MED12, DPM3, NDN, PRODH2, GAL,
KLF7, NOL10, BET1L, GGACT, SFRP1, TRIM24, PPIL1, ZNF48, GKAP1, TAS2R16, ESYT1, CLDN1, KXD1, COPB2, TUBE1, SECISBP2, KDF1, SNX27, RNF135, DENND2C, LTB4R, DIP2C, ERGIC1, PPOX, GPR179,
DRAM1, OCSTAMP, FGF13, HCK, IGFBP5, GPR37, FAM228B, ITGB1BP1, PLEKHA8, MRGPRX1

Gene list: Orbital area, lateral part, layer 5
